PD241806
Homo sapiens, Probes & Drugs

Targets (5):
- CHRNA4 (cholinergic receptor nicotinic alpha 4 subunit): cellular pActivity 6.3
- CHRNA3 (cholinergic receptor nicotinic alpha 3 subunit): cellular pActivity 4.7
- SIGMAR1 (sigma receptor chaperone 1): biochemical pActivity 7.67
- CHRNB4 (cholinergic receptor nicotinic beta 4 subunit): cellular pActivity 5.46
- CHRNB2 (cholinergic receptor nicotinic beta 2 subunit): cellular pActivity 6.3
